Organism: Homo sapiens
Source: Human Phenotype Ontology gene annotations

Genes with this phenotype in their diseases (2):
- GPR101 (G protein-coupled receptor 101): Acromegaly (ORPHA:963, frequent)
- AIP (AHR interacting HSP90 co-chaperone): Acromegaly (ORPHA:963, frequent)

Phenotype: Pituitary macroadenoma
A pituitary gland adenoma that is larger than 10mm.
Identifier: HP:0025693
Synonyms: Pituitary gland macroadenoma
Parent terms: is a Pituitary adenoma
